Organism: Homo sapiens
Source: Enrichr library Elsevier Pathway Collection
Set type: genes taking part in a curated pathway
Resource: http://www.transgene.ru/disease-pathways/

Genes (24):
- MTOR (mechanistic target of rapamycin kinase)
- EPHB2 (EPH receptor B2)
- IQSEC1 (IQ motif and Sec7 domain ArfGEF 1)
- EFNB2 (ephrin B2)
- GRIA3 (glutamate ionotropic receptor AMPA type subunit 3)
- GRIA2 (glutamate ionotropic receptor AMPA type subunit 2)
- ZDHHC8 (zDHHC palmitoyltransferase 8)
- PDPK1 (3-phosphoinositide dependent protein kinase 1)
- AKT1 (AKT serine/threonine kinase 1)
- DLG4 (discs large MAGUK scaffold protein 4)
- EFNA5 (ephrin A5)
- ARF6 (ARF GTPase 6)
- PICK1 (protein interacting with PRKCA 1)
- EPHA5 (EPH receptor A5)
- PIN1 (peptidylprolyl cis/trans isomerase, NIMA-interacting 1)
- NSF (N-ethylmaleimide sensitive factor, vesicle fusing ATPase)
- GRIP1 (glutamate receptor interacting protein 1)
- DAPK1 (death associated protein kinase 1)
- PRKCZ (protein kinase C zeta)
- GRIA1 (glutamate ionotropic receptor AMPA type subunit 1)
- FMR1 (fragile X messenger ribonucleoprotein 1)
- GRIP2 (glutamate receptor interacting protein 2)
- WWC1 (WW and C2 domain containing 1)
- CASK (calcium/calmodulin dependent serine protein kinase)

Set: Synaptic Potentiation by PKMZ in LTP Maintenance - Active State
